# GO0003690 double stranded dna binding

Organism: Rattus norvegicus
Source: miEAA, miRWalk GO mature

microRNAs (19):
rno-let-7a-5p rno-miR-124-3p rno-miR-146a-5p rno-miR-18a-5p rno-miR-190a-5p rno-miR-200a-3p rno-miR-200b-3p rno-miR-200c-3p rno-miR-23b-3p rno-miR-27a-3p rno-miR-27b-3p rno-miR-30a-5p rno-miR-30b-5p rno-miR-30c-5p rno-miR-30d-5p rno-miR-30e-5p rno-miR-338-3p rno-miR-383-5p rno-miR-429
